tau protein binding
Canis lupus familiaris, Gene Ontology annotations

Binding to tau protein. tau is a microtubule-associated protein, implicated in Alzheimer's disease, Down Syndrome and ALS.

Identifier: GO:0048156
Parent terms: is a cytoskeletal protein binding
Aspect: molecular function
Evidence codes: IEA electronic annotation

Genes annotated directly: enables, IEA (7):
BIN1, DYRK1A, HDAC6, SNCA, CLU, APOE, HSP90AA1
